GO term: cellular response to glucocorticoid stimulus
Species: Gallus gallus
Database: Gene Ontology annotations
Description: Any process that results in a change in state or activity of a cell (in terms of movement, secretion, enzyme production, gene expression, etc.) as a result of a glucocorticoid stimulus. Glucocorticoids are hormonal C21 corticosteroids synthesized from cholesterol with the ability to bind with the cortisol receptor and trigger similar effects. Glucocorticoids act primarily on carbohydrate and protein metabolism, and have anti-inflammatory effects.
Identifier: GO:0071385
Parent terms: is a response to glucocorticoid; is a cellular response to corticosteroid stimulus
Child terms with annotated genes: cellular response to corticosterone stimulus (1); cellular response to cortisol stimulus (1); cellular response to dexamethasone stimulus (6)
Aspect: biological process
Evidence codes: IBA biological aspect of ancestor; IEA electronic annotation; ISS sequence or structural similarity

Genes annotated directly (2):
- ANXA1 (annexin A1): involved in, IBA; IEA; ISS
- SSTR5 (somatostatin receptor 5): involved in, IBA

Genes annotated directly: involved in, IEA (6):
- FAM107A (family with sequence similarity 107 member A)
- ZFP36L2 (ZFP36 like 2 zinc finger CCCH-type)
- REST (RE1 silencing transcription factor)
- HNRNPU (heterogeneous nuclear ribonucleoprotein U)
- NEUROD1 (neuronal differentiation 1)
- NR3C1 (nuclear receptor subfamily 3 group C member 1)

Further genes annotated to more specific terms (6):
A0A8V0ZGA5, AQP1, KLF9, PCK1, PCK2, TFAP4
